RNF34 (Homo sapiens): relations recorded in curated interaction databases

RNF34 interacts with ANAPC2 (BioGRID) [PMID 21903591]; ANXA1 (IntAct/BioGRID) [PMID 24981860]; APP (BioGRID) [PMID 21832049]; APPBP2 (IntAct/BioGRID) [PMID 25416956]; CALCOCO2 (BioGRID) [PMID 31304625]; CASP10 (IntAct/BioGRID) [PMID 15069192]; CASP8 (IntAct/BioGRID) [PMID 15069192]; CASP9 (BioGRID) [PMID 15069192]; CDC20 (BioGRID) [PMID 21903591]; CHCHD2 (IntAct/BioGRID) [PMID 24981860]; CRYAA (IntAct) [PMID 32814053]; DCAF15 (BioGRID) [PMID 31452512]; DDX3Y (BioGRID) [PMID 33961781]; DMWD (IntAct) [PMID 32814053]; DNAJA3 (BioGRID) [PMID 12118383]; DR1 (IntAct) [PMID 32814053]; DUSP16 (BioGRID) [PMID 33961781]; EFCAB7 (IntAct/BioGRID) [PMID 28514442, 33961781]; FZR1 (BioGRID) [PMID 21903591]; GIPC1 (IntAct) [PMID 32814053]; GLE1 (IntAct) [PMID 32814053]; GTF3C3 (IntAct) [PMID 32814053]; HSPA2 (IntAct/BioGRID) [PMID 24981860, 28514442, 33961781]; HSPA4 (BioGRID) [PMID 35271311]; HSPA8 (IntAct/BioGRID) [PMID 28514442, 33961781].
RNF34 interacts with IKBKG (BioGRID) [PMID 32024692]; KCNE3 (BioGRID) [PMID 33961781]; KLHL15 (IntAct/BioGRID) [PMID 28514442, 33961781]; KLK6 (IntAct) [PMID 32814053]; MANSC1 (IntAct/BioGRID) [PMID 28514442, 33961781]; MAVS (BioGRID) [PMID 31304625]; MKS1 (BioGRID) [PMID 35170427]; MSX2 (BioGRID) [PMID 35356984]; MYCBP (IntAct/BioGRID) [PMID 24981860]; NOD1 (BioGRID) [PMID 25012219]; OST4 (BioGRID) [PMID 35271311]; PANK2 (IntAct) [PMID 32814053]; PHF7 (IntAct/BioGRID) [PMID 22493164]; PPARGC1A (BioGRID) [PMID 22064484]; RFFL (BioGRID) [PMID 26186194, 30659120, 33961781]; RIGI (BioGRID) [PMID 31304625]; SERPINB13 (IntAct/BioGRID) [PMID 28514442, 33961781]; SH3KBP1 (BioGRID) [PMID 19531213]; SPRED1 (IntAct) [PMID 32814053]; SUPT4H1 (IntAct/BioGRID) [PMID 24981860]; SUPT5H (IntAct/BioGRID) [PMID 24981860]; TP53 (BioGRID) [PMID 17121812]; TRIM23 (IntAct/BioGRID) [PMID 22493164]; TRIM25 (BioGRID) [PMID 29117863]; TSR3 (IntAct/BioGRID) [PMID 28514442, 33961781].
RNF34 interacts with UBA1 (IntAct) [PMID 25260751]; UBE2D2 (BioGRID) [PMID 15069192]; UBE2D3 (BioGRID) [PMID 35355508]; UBE2E1 (BioGRID) [PMID 35170427]; UBE2F (IntAct/BioGRID) [PMID 19549727]; UBE2H (IntAct/BioGRID) [PMID 19549727]; UBE2N (IntAct) [PMID 25260751]; UBE2V1 (IntAct) [PMID 25260751]; UNC119 (IntAct/BioGRID) [PMID 26186194, 28514442, 33961781]; UNC119B (IntAct/BioGRID) [PMID 28514442, 33961781].